microRNA set: cell projection membrane (GO:0031253)
Species: Rattus norvegicus
Database: miEAA, GO Annotations indirect mature

microRNAs (8):
- rno-miR-100-5p
- rno-miR-200a-3p
- rno-miR-223-3p
- rno-miR-290
- rno-miR-30a-3p
- rno-miR-383-5p
- rno-miR-99a-5p
- rno-miR-99b-5p
